Organism: Homo sapiens
Source: GeneSigDB
Tissue: Embryonic Stem Cell
Study organism: Human
Platform: Illumina HumanWG 6 V3
Source paper: PMID 19658189, TableS31

Genes (1008):
FZD1, SIDT1, GFOD1, USH2A, TNK2, DGKI, GPC1, TCL6, ATOH8, ACOX2, S1PR3, ZCWPW1, OXCT1, TACC2, BTBD1, ELMOD2, PSD3, TRPC1, PLA2G5, TANC1, KALRN, SCMH1, ACTA2, SLC25A4, SCHIP1,
PARP3, GOT1, PRKAA2, DPY19L2, TLCD4, HRC, TAS2R40, GAS6, CPEB4, REEP3, SH3GL3, LRRC23, LINC02905, CORO6, NPPA, FBXL17, PLEKHO1, OSBP2, GNL3, SLC9C2, MMP11, KLHL2, CADPS, DSTN, GDF2,
COMMD8, GLRX2, DNAJB2, FILIP1, SLC26A7, TXLNB, AKAP13, ETFDH, SH3RF2, COMMD3, H2BC21, SH3BGRL, SYTL3, PDE4D, ACOT11, CYP11B1, RASSF4, SUPT20H, RIGI, ATP2A2, CYP39A1, ZNF76, PDK4, ADAM11, GPR146,
C9orf50, PHTF2, GATA4, DKK3, PLEKHA6, RHOC, TCP10L, ITIH5, ITGB1BP2, MAGI1, FHOD3, MTUS1, LNPEP, INKA2, PLPP7, DMAC1, TEX261, ARMCX3, RBPMS, SYNPO2L, PAM, NICN1, OR5I1, FREM1, TRH,
CACNA1G, CRTAP, AAK1, MYOM2, ARG1, MSX2, CLEC4A, PHF20L1, PRG4, LY6G6C, SHBG, HEPH, ATP2B1, DIRAS3, ARHGAP26, CKMT2, VPS35, NDUFB3, TP53I3, SUSD1, DCUN1D1, WNT16, HSPA6, SPRY2, HSPB8,
ATP1A1, PAX9, PIP5K1B, SLC2A11, ZP3, SLC1A4, RNF6, FGF16, LMBRD2, ABCB10, STK39, MEIS1, AGO3, CYFIP2, PPP1R3C, PDE4C, CABCOCO1, C8A, DNAJA4, DYRK4, DAAM1, LINC00472, PDLIM2, EDA2R, ANXA7,
RAB37, C9orf152, LANCL2, SFRP1, TMOD1, TNNI1, SNCA, ZNF436, H4C8, GNAO1, RIT1, ACE2, LAMA2, CYP7B1, DHRS9, NEBL, MAPK4, FYCO1, PRDM8, PKIG, XPO4, MTSS1, CCL4L1, FRK, CEACAM6,
SMAD7, PCNA, ICA1, LRRFIP2, OBSCN, EHD3, HTR4, SPX, DYNLT3, RERG, TGM2, ENPEP, H2AC7, EPHA4, ITGAV, MMD, PRSS35, ZFYVE16, MPC2, PIWIL4, NFYC, NCOA4, AFF3, PROX1, PGAM2,
KEL, ADCY6, LDB3, PIN4, NKX2-8, NDUFB5, KCNIP4, VIPR2, UNC5B, SYNPO2, TTN, OR1J1, GMPR, DGCR6L, CDH2, DACT1, RUNX1, PLAAT1, PLA2G4C, HSPB2, MYH6, COX14, GADD45A, ADAM19, CASZ1,
MITF, FABP3, LRRC75A, DUSP3, NFYB, GHITM, TP53INP2, ST7, AK1, FSD2, MRAS, WNT5B, POPDC1, CELSR1, LHX8, SNAP91, PDLIM5, PLCL1, FBN2, POLR3GL, MLF1, CTF1, CCDC68, BORCS7, NHERF4,
KLHL41, CTNNA3, C10orf71, OIT3, NR1D2, CACFD1, DCLK2, EPS15, PNKD, PPP1R14C, CEP83, HSPA1A, DYNLT1, FAM81A, SGCA, TCEA3, SCN2B, GEM, RHOBTB3, ST3GAL1, CAB39L, AOPEP, SPTBN1, KLHDC8B, RBBP6,
KLHL4, MFN2, LRRC8C, NREP, SULT1B1, LINC00574, ELP5, PDK2, RAB9B, BMP7, DPY19L4, NR1I2, LACTB2, DNAJC19, ABCA8, P3H2, KIF12, PAK4, KBTBD3, ZNF568, KIAA0319, CAPN3, SLA, SLC4A3, TDRD6,
DECR1, FOLR2, DGLUCY, ST3GAL6, FBXO3, ZMYND11, HSPB7, ASAH1, SYPL2, RAB21, PTGER3, ABHD18, LIN9, PPP1R12B, ZNF200, PAIP1, MGST3, ADSS1, TM2D1, CCDC62, HSPB1, UGT2B17, AMHR2, CST5, ABRA,
SPINK1, SPTBN5, NSD2, SMYD2, USP16, STAT4, MDH1, CISH, C1orf53, SERTAD1, CSAG2, ATP5MJ, MB, MYOM3, ETFB, TNIK, TRIM29, PLCL2, CYP2C8, ASB8, BRINP3, REEP5, SPINK4, QKI, SGIP1,
DERL3, PGM5, MIR1915HG, COL21A1, LIPC, ZNF626, SSH2, GCK, KCNH7, ASB4, ADCY5, LMNA, KLHDC2, CAV2, KCNJ5, TBX3, SLC16A7, FSHR, ISOC1, CYP2E1, CLK1, CAMK2A, GRK3, PDLIM7, ACTR10,
ART3, JOSD2, SART1, BAG3, ATOSA, TMEM62, NPPB, RIC3, CARD14, TNNI3K, CACNB1, ETNK1, FOXD4L1, SFXN4, NTRK1, EVC, CCSAP, C7, FGF18, SUCLA2, IDH2, GSTM4, CLCNKA, EPHB3, DUSP26,
ACO2, REEP1, H2BC12L, NCAM1, ZDHHC2, SORT1, PASD1, HCG27, LAMB2, CAVIN2, VAPB, ASB10, ETNPPL, UNC45B, BMP2, AGT, GPX3, TMEM71, CXCL12, ADORA1, ABTB2, JAML, WNT2, SRI, COL22A1,
PAG1, SYNJ1, ASF1A, KLRG1, POPDC3, MLYCD, DCTN6, ATAD1, HSPB3, FGF10, ZNF3, ENO3, ABAT, MTARC2, RHOQ, DYSF, ACACB, MARK1, SEC61A2, SLC45A2, DLC1, CAV3, DUSP13B, RASSF5, KCNMB1,
RRAGD, DUSP10, MMP15, ISLR, CCNDBP1, SPR, SLC25A20, GCNA, MYOCD, ATP1B1, FBXL7, MOCS3, GON7, SPRR1B, PCDH20, H2BC11, CPEB3, ZNF154, GPR158, RGS9BP, NKX2-5, LRRC49, SH3GLB1, TGFB1I1, KCNJ5-AS1,
H2AC6, MAPRE3, AJUBA, NMNAT1, RNF150, CSNK1E, EFEMP2, SNTA1, ACSL1, NDRG4, EMILIN2, PALM2AKAP2, FAM99A, E2F8, MYL3, KCNJ8, RGN, HACD1, CADPS2, IDH3A, ADGRG6, TCP11L2, MYL4, CYP2W1, PPP1R3A,
DMD, AEBP1, IRX5, POPDC2, PFKFB2, ZNF69, FZD8, PCGF5, STK38L, ADRB2, RGS9, ACYP2, TSC22D1, MTFR1L, CPT1A, ASPH, TMEM41A, MYL9, GP1BB, ATP5MC3, ADGRB2, COMMD1, RASGRP3, ANTXR2, SLC6A9,
NIPSNAP2, CAMK2B, PHACTR3, ITGB1, TPO, SNAPC3, MBNL1, NME5, GUCA1C, LRRC73, TFEB, MYBPHL, DDX17, SVIL, MAP4, TYR, FBLN2, TDRD5, CAP2, IRX4, PCDHA12, TPD52L1, CD58, ILK, TPM1,
MYL2, SAP18, C1orf105, GPR22, CMC2, A2M, GATM, RRAGB, PRICKLE1, ATP2B4, POMZP3, NDUFA6, NUDT9, ETFA, TMEM117, SLC4A4, NEURL2, ARMH4, NDUFA5, MEF2A, TRIM54, RIN2, KCTD1, EPB41L3, MTHFR,
KIFAP3, COL18A1, ACADL, JAZF1, ZFP3, LYL1, KATNAL1, HSDL2, MAN1C1, SLC6A4, TMEM127, NDRG2, WASHC3, BAMBI, NKG7, ZNF540, SPTA1, PPFIA4, STARD4, LSP1, PRKY, DCDC2, EIF1AY, LYZL4, TSPAN32,
KLHL13, NUP98, TCTA, RRAD, AMY2B, ACAA1, BPIFA1, FECH, MFAP3, SPATA18, BRD8, TPM2, LYZ, PDGFD, CTSB, SLCO3A1, NIPSNAP3B, EXOC6, CYP27A1, MTHFD2L, PCDHB10, IRX3, TBX5, ADAM28, ACADSB,
POLN, PLEKHA7, LRRC39, PPIC, EIF1B, SMAD6, ATP5PF, PLA2G12A, STX11, TIPARP, CLCNKB, PAGE2B, SMAD9, CASQ1, SHB, INPP5A, MICU2, WDR45, EDA, SLMAP, MYO18A, DOK4, HSPA1L, PLN, SMPX,
MFSD1, WDR31, PTP4A3, DES, MPC1, COX20, ATP6V1D, PAF1, VASH1, ASB2, RNF14, NR3C1, GPD1L, CYB5R1, BZW2, DNAAF4, PRKAG2, AKAP6, CSRP3, TMEM255A, SLC31A2, RXRG, SORCS3, LYSMD2, LIX1L,
RPE65, DGCR6, CHRM2, BPNT2, SLC8A1, LIMS2, BTN2A1, NDUFS1, C6, MYH11, RAPGEF4, MATCAP2, ABCA5, LSMEM2, PACS1, DCBLD2, FRY, DNAJB4, SLC5A1, SSPN, ABLIM1, CRIP1, GRM8, RGS5, ETV5,
SLC25A30, HECTD2, ZNF32, STAMBPL1, SLC25A12, LMO7, NES, ZFHX3, TSC22D3, RANBP6, MACROH2A1, CPEB2, GAMT, FXYD1, FBH1, SMARCD3, NDFIP2, TCAP, RABEP2, BCAP29, TM6SF1, LMO3, PTPN21, ZNF677, FDX1,
HDAC9, CMYA5, CAMK2D, USP18, TMEM47, CAST, TSPAN2, ALDH3A2, ABCC5, RNF103, CDK10, H1-2, PDK1, SMYD1, MTCH2, KCNE2, NFKBIZ, CYP2J2, EDNRA, TRAK2, L3MBTL4, RCSD1, VPS13A, ABCC9, EPHA2,
COL4A3, FRMD5, CD36, TMEM25, NDUFC2, LCE1D, PPP1R13B, PPP1R15A, FLNC, HBEGF, LHFPL2, PCBD1, CPT1B, NKX3-1, FAM78A, FBXO9, TRPC3, APOBEC3F, ADH1A, NFIC, NUDT13, TSSK3, MRPL57, MOCS2, PRNP,
FGF9, PFKP, CDADC1, TMEM245, HCN1, TLL2, RDH10, SBDS, STRIP2, CDKN1A, SORBS1, IL17D, RYR2, TMPRSS3, LIN7B, COX7B, ZNF181, MRRF, FBXO22, ESRRB, RWDD1, YAF2, NEXN, CALCOCO1, NFIB,
ARHGAP24, LRRC2, COLQ, OGN, MSRA, ATP5MC1, NRTN, GNAL, CFC1, ATXN1, FRMD3, TGFB2, CACNB2, CALD1, TESC, MSRB3, CAPZA2, DPF3, BMPR2, MYH7, NSUN3, LURAP1, MGST2, BNIP2, SH3BGR,
AGO4, UACA, SLC26A9, ZNF174, TBX2, MICAL2, CPNE5, AQP12A, JAK2, ENPP4, DOCK9, EXTL1, ACTN2, CRHBP, YPEL2, CERT1, DNAJB11, SIPA1L2, MPPE1, KLHL3, LBH, RTN4RL1, PCDHB7, APOBEC2, PNMT,
ACOT2, GATA5, TRIM55, SHD, MASP1, COQ6, SYDE1, PPARGC1A, TDRD9, IKBKE, GUCY1A2, JPH2, CREG1, CYCS, CNN1, ADAMTS5, SPTB, DMPK, SLC39A8, VWA8, SLC12A8, SORCS1, FBXO32, SLC30A3, CORIN,
MGLL, DIP2A, CRYAB, PPP1R3D, PROS1, CRIP2, CPE, TECTA, FAHD1, MYL7, KTN1, NRXN1, ANKRD1, DTNA, ATP1B4, MXRA7, NFIA, UFD1, KCNJ11, USP15, ABCA9, HCN4, TEAD3, CCR6, BTG1,
TNNC1, ADPRHL1, FCER1A, UPB1, FBXL4, PKP2, EPM2AIP1, PPM1K, SAA4, COL2A1, H2AC11, HAGH, CES2, COX6A2, MIR99AHG, AP5S1, UGT2B4, LCN12, SELENOH, PWWP3B, TMEM106C, FNTB, MEF2C, SEL1L, ENTPD2,
CNTN6, ALPK3, GRM5, TNNT2, KCNH2, KPNA5, ZDHHC21, CLIC5, LBR, USP2, DNAJB9, KGD4, ADAMTSL2, EPM2A, CASQ2, TNNI3, ARL6IP5, BMP5, RARB, PFKM, RASL10B, CCDC69, TSPAN7, KCNC3, PTPRE,
SORBS2, SC5D, MYOM1, ESRRG, RGS18, GOLGA1, ABCA6, TRMU, PPP1R3F, COL9A1, NDUFB6, PDLIM3, FCHO2, MEIS2, PPP2R3A, GARIN3, IL17B, GPT, FHL2, IL1RAP, ITGA10, SYNGR1, SCAND2P, GDF10, NRIP2,
TCEAL1, IL6ST, PALLD, USP46, LRRC10, CMKLR2, PEA15, ARHGAP1, LMOD1, TBX20, SLC8A3, MARK4, SAA1, MPPED2, NNT, LGALS3, CDH10, CRY2, PYGB, LZIC, SLC20A2, METTL25, DEPP1, ANK2, KBTBD8,
ATP6V1G2, EEF1A2, MEF2D, PAQR6, AGL, MYO18B, MOAP1, NKIRAS1

Signature: EmbryonicStemCell_Xu09_1311genes
Table S3: Genes more than 2-fold up-regulation in hESC derived enriched cardiomyocytes (CM) compared with ES and EB; Fold change is caculated as mean of 3 replicates
